Organism: Homo sapiens
Source: miEAA, miRPathDB GO Biological process mature

microRNAs (20):
hsa-miR-218-5p, hsa-miR-29b-1-5p, hsa-miR-223-3p, hsa-miR-125a-5p, hsa-miR-145-5p, hsa-miR-29b-3p, hsa-miR-618, hsa-miR-296-5p, hsa-miR-200a-3p, hsa-miR-4700-5p, hsa-miR-200b-3p, hsa-miR-148a-3p, hsa-miR-133b, hsa-miR-181b-5p, hsa-miR-708-3p, hsa-miR-503-5p, hsa-miR-200c-3p, hsa-miR-22-3p, hsa-miR-152-3p, hsa-miR-429

microRNA set: positive regulation of vascular endothelial cell proliferation
